# Glucocorticoid resistance

Organism: Homo sapiens
Source: Enrichr library Rare Diseases GeneRIF ARCHS4 Predictions
Set type: genes associated with a disease
Resource: https://www.ncbi.nlm.nih.gov/gene/about-generif

Genes (200):
ABCA7, AC013264.1, ADAM8, ADAR, ADCY7, ADGRE2, ADGRE5, AKAP13, AKNA, ALOX5, ANXA11, AOAH, AP5B1, APBB1IP, APOBR, APOL6, ARAP1, ARHGAP27, ARHGAP30, ARHGAP4, ARHGAP45, ARHGAP9, ARHGEF1, ARHGEF18, ARHGEF2,
ARRB2, ATP11B, BCL3, BTN3A1, CASP5, CCDC88B, CD53, CDC42SE1, CFLAR, CFP, CHST11, CMTR1, CORO1A, COTL1, CRYBG1, CSF2RB, CSK, CSRNP1, CTSS, CYTH1, CYTH4, DDX60L, DENND1C, DENND4B, DIAPH1,
DNM2, DOCK2, DOCK8, EFHD2, EHBP1L1, EHD1, ELF4, ELL, EML3, ETS1, EVI2B, FAM53B, FBRS, FGR, FMNL1, FOSL2, GAK, GBP2, GMIP, GNAI2, GPSM3, GRK2, GRK6, HCK, HCLS1,
HELZ2, HK3, HLA-A, HLA-B, HLA-E, IGF2R, IL10RA, IL17RA, IL4R, IRF1, ISY1-RAB43, ITGAX, KDM2A, KDM6B, KLF13, LAPTM5, LCP1, LCP2, LGALS9, LILRB2, LILRB3, LRCH4, LSP1, LYN, MAP3K3,
MAPKAPK2, MBNL1, MCL1, MGAT1, MPEG1, MSN, MX2, MYH9, MYO1F, MYO1G, MYO9B, NADK, NAMPT, NBEAL2, NCF1B, NCF2, NCKAP1L, NFKB2, NLRC5, NOD2, OGFR, OSCAR, PACS1, PARP10, PARP14,
PARVG, PICALM, PIK3CD, PIK3R5, PLBD1, PLCB2, PPP1R18, PPP6R1, PRKCD, PSD4, PTK2B, PTPN6, PTPRC, PTPRJ, RAB35, RAPGEF1, RASAL3, RASSF5, RELB, RELT, RIN3, RIPOR2, RNF149, RNF166, RNF169,
RNF213, RPS6KA1, SAMD9, SBNO2, SECTM1, SH3BP1, SHKBP1, SIPA1, SLC12A6, SMAP2, SMCHD1, SPI1, SRRM2, SSH2, STAT5B, STAT6, STK4, STX11, STXBP2, SUN2, TAGAP, TAP1, TBC1D2B, TCIRG1, TEP1,
TGFB1, THEMIS2, TLN1, TLR2, TLR4, TLR8, TMEM127, TNFRSF14, TNFRSF1B, TNIP1, TRANK1, TRAPPC10, TRAPPC14, TRIM22, TRIM25, TXNIP, TYK2, TYMP, UNC13D, VASP, VSIR, WAS, WIPF1, XPO6, ZC3H12A
